ZNF493 (zinc finger protein 493)
Homo sapiens, ChEA3 tissue library, prostate

Content: genes co-expressed with the factor in samples of this tissue

Co-expressed genes (300):
B4GALNT2 TEX9 HLA-DQA1 SMAD2 NOPCHAP1 FAM241A POU5F2 ZNF562 ERVW-1 SHPRH CCDC125 RPAP2 ZNF280D FGF13 FRK ZNF506 WDPCP ZFP14 FSIP2 CLN5 CFLAR TPH2 PLEKHA5 ZNF431 CCDC122
ZNF891 MBD5 ZSCAN30 MIPOL1 NEDD4 N4BP2L2 MPV17L ZNF519 ATXN3 ABCA9 KYNU INTU C12orf76 AL023806.1 REL AGO3 TIGD1 ATP9B ALG11 KLRD1 PCDHA4 AKR1B15 ZNF37BP ZNF445 WTIP
ZNF26 ZNF333 SFT2D2 DYNAP INTS6 TET2 TMEM45A ODF2L EFHC1 OLA1P3 NXNL2 ZNF233 KPNA5 ADAM32 PHC3 APOL4 ZNF670-ZNF695 HOOK3 HTN1 CYB5R4 GK5 KCNE4 C4BPB ZNF224 DDHD1
RP11-124L9.2 BLOC1S6 ZNF708 ZNF470 ZNF814 MDM4 ORC4 TMEM212 RP11-455G16.1 ACOT11 CDKL5 ABCA6 TCAF2 ZNF793 CAPS2 RP11-226E21.4 RP11-10O17.1 SPATA6L CATSPER2 HELB FBXL20 ALPK1 INO80D ZNF587B ACSM2A
GSG1 MYORG ZNF587 LCLAT1 ASB3 AC073333.1 CTD-2554C21.2 ZDHHC15 ZC3H11D ASTN2 SULT1B1 SLFN12L CACNB4 NKTR DPY19L2P2 MTRFR ARL17B AMN1 FAM47E MORC4 ZNF667 ARID1B TCTN1 ANKRD36 KRABD5
TBCK FAM221A SPEF2 RP11-153M7.3 UBN2 C8orf34 KIAA0825 TOGARAM2 UGGT2 ZNF37A REV3L SMG1 MCF2L2 KANSL1L EFCAB6 WHAMMP2 DNAJC10 TMEM182 TVP23C PUS7L STK33 LRP2BP ZNF549 KIAA1328 AL136097.1
CPLANE1 ASPA ZNF621 CA5B CSPG4P12 KLF8 NOTCH2NLA SHC4 KIR3DX1 SBF2 LRCH3 CEP43 ZNF483 CCDC30 GALR1 ZNF841 ZNF471 SLC35E3 LINC02898 CECR7 PDE6A SLC14A2 HTRA4 SLC27A5 RP11-9J18.1
INO80C ATP10B HTN3 EYS TBC1D8B GADL1 ANKLE1 IGFL4 HERC2P9 RP11-308D16.2 NPAP1 TTC7B ITK RP11-646I6.3 RPS6KA5 CRYBB2P1 ARHGAP15 BAZ2B MYO9A CFAP54 WHAMMP3 BBIP1 RABGAP1L MAGI2 NIBAN3
TNRC6B AC008072.1 ZNF347 RP11-307A17.2 LPP C4orf36 GCC2 ZNF440 GTF2IRD2 FAM227A KCNV1 CC2D2A ABCA5 OPHN1 RGPD5 ZNF382 NPIPB4 HLA-L FBXL2 ZNF283 FAM228B ZNF264 PARP15 DPY19L3 ZNF417
RGPD6 CYB5R5 LHFPL5 USF3 PPIP5K2 UNC80 AC024560.3 MED28 RORA GLIPR1L2 KLHL6 HYCC2 XAF1 ICA1L MTO1 AC092881.1 ABRAXAS1 ZNF529 TAB3 CFAP70 CARINH KATNAL2 PPP2R2B FARP1 GOLGA2P5
UTS2B GPALPP1 AKAP19 AC109486.1 ZNF439 MACROD2 CCDC144A BMS1P1 CLASP2 PXYLP1 EFCAB13 GOLGB1 ABI2 SSTR2 ZNF528 ANKRD36BP2 CFAP44 SMG1P1 CCDC148 MPDZ SMG1P7 ZNF850 PCCA CYSLTR1 NPHP3
RP11-1023L17.1 LRRN3 LRRC37A3 VPS13C TMC2 MRTFB NBPF9 ZBTB37 THADA ARIH1 ZNF141 ZNF611 BRWD1 ADCY2 SHISA9 CNKSR3 PLA2R1 ZBTB20 KIAA2012 DMAC2L CCSER1 PAPPA PFN1P2 SSBP2 ZNF704
